Factor: Dpy30 (dpy-30, histone methyltransferase complex regulatory subunit)
Species: Mus musculus
Database: ChIP-Atlas target genes
Method: ChIP-seq peaks within 1 kb of the transcription start site, averaged over public experiments; at most 1,000 genes are listed

Genes ranked by mean peak score (1000):
Sspn, Sfi1, Kmt2a, Mpzl3, Ap1m1, Dnaaf10, Pno1, Ckap2, Derl1, Urgcp, Vdac2, Dnajb12, Immt, Sgf29, Dcp1b, Cstf1, Aurka, Cnot1, Usp48, Cpsf1, Ogfod3, Hexd, Ppp2r5a, Hccs, Gm15246,
Tbck, Aimp1, Ppp2r5c, Caap1, Rbbp5, Lsm1, Dctn1, Bag4, Mthfd2, Cops3, Zfp335, Lipt2, Slc35b1, Mtf1, Rptor, Cfap418, Mfn2, Zfp866, Gpam, Gm5165, Armc8, Mapkapk5, Ep400, Tent4b, Cdan1,
Mcph1, Nudc, Pts, Dus2, Ddx28, Rap2a, Hnrnph1, Qpct, Borcs7, Cdc42bpb, Nudt5, Cdc123, Aak1, Zfp661, Mrps5, Puf60, Isca1, Pcnt, Thap1, Med16, Brpf1, Pet117, Kat14, Zfp119a, Nr1h2,
Kansl1, Srek1ip1, Cwc27, Nubp1, Hspa9, Ankrd10, Lta4h, Tgfbrap1, Tcte3, Dynlt2a2, Ermardl1, Dynlt2a3, Phrf1, Wdr4, Gne, 9130401M01Rik, Dctn4, Chrac1, Anapc5, Polr3b, Osbpl9, Coq7, Ncapd2, Mrpl51, Pus10,
Trrap, Polr3g, Mblac2, Dars1, Zfp638, Xrn2, Trim41, Fbxo21, Mmp15, Rpn2, Ndufb1, Mroh8, Deptor, Cpsf2, H4f16, Thoc1, Rab11a, Pnisr, Cep78, Arhgap28, Zfp882, Pcgf1, Klhdc10, Zc3h18, Wapl,
Taf9, Rad17, Ak6, Ranbp2, Ythdc2, Tmem87a, Ganc, Bmp8a, Heatr3, Glo1, Cul5, Nbr1, Brca1, Rexo1, Dennd6b, Smim10l1, Erdr1x, Scaf11, Mtbp, Mrpl13, Ctnna3, Crcp, Actr3b, Sharpin, Maf1,
Eif2ak3, Rrs1, Sugp2, Cul2, Armc6, Mettl25b, Rnf7, Isg20l2, Mto1, Irf1, Dnajc27, Nup205, Zmpste24, Txndc5, Pyroxd1, Hemk2, Ambra1, Ptpn2, Zfp1, Ark2n, Smu1, Dnaja2, Wdr45b, Psmd3, Ints13,
Fgfr1op2, Fbrs, Tmem68, Tgs1, Mlst8, AU041133, Smg7, Meaf6, Vps13d, Tmem245, Mmadhc, Aars2, Zdhhc3, Lrp12, Exosc7, Sugct, Mplkip, Zfp959, Hint1, Dck, Yme1l1, Mastl, Exosc8, Alg5, Bclaf1,
Trmt112, Prdx5, Fadd, Slc25a32, Dcaf13, Snrpa, Phc3, Hsd17b4, BC024978, Srp54a, H13, Zzz3, Pole3, 4933430I17Rik, Tom1, Psip1, Cdc5l, Phf5a, Aco2, Zbtb41, Eef1akmt2, Mcm9, Galc, Anapc15, Pradc1,
Vcf1, Mtnap1, Cct7, Rfc1, Mpnd, Exoc6, Nup85, Tut7, Pdik1l, Hps3, Pacs2, Krit1, Ankib1, Nol7, Mrpl11, Sugp1, Rpl21, Pole4, Mau2, Mob1a, Ltv1, Ercc6l2, Cnot2, Atxn7l2, Acer2,
Bltp3a, Pls1, Cfl2, Ifrd1, Atp13a1, Nfyc, C87436, Stam, Cep250, Hipk2, Ascc1, Anapc16, Tyw3, Kdg4, Lamc1, Cryz, Tnrc6a, Ttc14, Med25, Ap1g1, Rbm33, Ahcyl2, Pdpr, Mettl1, Kat7,
Ipo11, Eef1akmt3, Zfp668, Zfp646, Usp22, Proser1, Nhlrc3, Arhgap35, AI597479, Sik2, Nudcd1, Eny2, Setd1a, Naxd, Rhot1, Rab11b, Eif1ad, Banf1, Agps, Ppp4r3a, Pole2, Magoh, Ubn2, Cox18, Afg2a,
Pms1, Ormdl1, Nudt6, Zfp963, Setd5, Rbm48, Pex1, Lrr1, Kptn, Banp, Akirin2, Yae1d1, U2af1l4, Psenen, Pop7, Sap130, Esco1, Nsmce4a, Grin1, Vps37c, Exoc2, Oxr1, Nup93, Hmgxb4, Larp4,
Rnf8, Phtf1, Myh10, Med30, Ermardl2, Srek1, Tcea1, Srp54c, Srp54b, Zfp180, Stam2, Igsf11, Gm51425, Dync1li2, Cdk7, Zc3hav1l, Sft2d3, Arid4a, Amph, Psmg2, Ppm1a, Cep76, Senp2, Mphosph6, Ermard,
Slc25a38, Fbxo28, Ctdp1, Ttc33, Mrps15, Stard7, Slc30a5, Mcat, Itprid2, Wwox, Rhobtb3, Nprl2, Cyb561d2, Ppp1r37, Mrpl15, Zfp407, Smarcad1, Hadhb, Hadha, Cdyl2, Rnpc3, Rb1cc1, Relt, Fem1b, Pmpcb,
Nedd8, Mon2, Gmpr2, Scamp4, Dhcr24, Adat3, Vezt, Srsf5, Sp4, Mrpl27, Fgd6, Eme1, Zfp511, Tubgcp2, Supv3l1, Mrpl48, Trip13, Oasl1, Eml1, Dennd4c, Brd9, Wdr70, Cep63, Atg12, Ap3s1,
Anapc13, Wdr37, Mpc2, Klf11, Dcaf6, Sike1, Vps36, Rad54l2, Pex14, Clns1a, Zbtb8os, Tnpo3, Rbbp4, Jrk, Etaa1, Ermp1, Ints12, Gstcd, Anapc7, Cep72, Utp4, Sh3bgrl2, Jak1, Dnajc8, Derpc,
Chtf8, Atp5if1, Palb2, Dync1i2, Dctn5, Avl9, Nek9, Nrep, Nmt1, Vps51, Spata2, Rnf114, Notch2, Elp1, Abitram, Nt5c2, Mrpl2, Lrrfip2, Lmbr1l, Klc4, Nadk, Mast1, Asap2, Abcd3, Zfp598,
Itch, Eif4b, Ubqln1, Swap70, Wdr74, Spg7, Asap1, Mcrs1, Fbxl3, Usp37, Slu7, Hacd3, Cnot9, Nsd3, Ndufb7, Mrps30, Mrpl44, Cpox, Zfp119b, Lcmt2, Epb41l5, Mapda, Ythdc1, Maff, Cop1,
Senp5, Ppp6r1, Kif7, Kdm5a, Ttc3, Tfb2m, Pigp, Cnst, Fbxw7, Znrf1, Ywhab, Ino80, Ube2d1, Secisbp2, Gabpb2, Sub1, Prkaa1, Klhl24, Gtf3c4, Ddx31, Ube2j2, Nudt19, Hdlbp, Hace1, Acss2,
Tmem39b, Kdm8, E130308A19Rik, Cd47, Zcchc7, Kif1c, Inca1, Dcaf1, Psmd7, 9430015G10Rik, Qrich1, Pibf1, Pdcd2l, Nol12, Rmp64, Exosc6, Dis3, Cactin, Tmem260, Pdap1, Cldn12, Caprin1, Bud31, 2310033P09Rik, Srd5a1,
Nsun2, Arl4a, Actl6a, Zswim7, Ttc19, Tpd52l2, Smyd5, Lztr1, Eid2, Ints15, Tcf4, Paxip1, Mark3, Drosha, 6030458C11Rik, Tor1a, 1110038F14Rik, Rnf14, Prkacb, Ap3m1, Adsl, Adk, Camk2g, Rnf139, Pnpla8,
Btbd9, Stx18, Sirt3, Psmd13, Ankfy1, Iws1, Fndc10, Dym, Dhps, Sdha, Dpp9, Ddx18, Cilk1, Ccdc127, Tsn, Sars2, Mrps12, Man2c1, Kpna6, H2-Q8, H2-Q6, Xpnpep3, St13, Rrp1, Nkain2,
Gan, Acin1, 1700123O20Rik, Vta1, Tfam, Cse1l, Polr1f, Ptk2, Ppp2r1a, Gmcl1, Cisd2, Polr3f, Nsfl1c, Fbxo15, Dzank1, Dock9, Dock7, Ube2i, Tax1bp1, Prkar2a, Garre1, Dennd10, Bloc1s4, Plaa, Oip5,
Nusap1, Malsu1, Ints7, Dtl, Atp6v1e1, Vps26b, Usp1, Afg2b, Pmm1, Ncapd3, Ica1l, Ptpa, Pprc1, Ddx42, Crat, Ccdc47, Calm3, Tango6, Septin2, Rbm8a, Trappc8, Tmem167b, Rsrc1, Lrrc57, Haus2,
Abraxas2, Wdr12, Trappc4, Tmem65, Rps25, Rab30, Ndc1, Carf, Stk38l, Kti12, Atp11b, Ppa2, Plag1, Nars2, Lrig1, Ahr, Afg1l, Iqch, Hps5, Gtf2h1, Aagab, Srprb, Cherp, Cdk11b, Atmin,
Ankrd13c, Agbl5, Zfp622, Trdmt1, Hlcs, Arhgap12, Slc2a13, Rchy1, Msra, Ipo13, Grin2d, Ddx55, Zbtb21, Rapgef5, Rab23, Pik3r2, Zc3h7b, Snx4, Snrpd1, Oga, Mpv17l, Il17rd, Haus4, Gpr135, Pard3,
Luc7l2, Gm33989, Dscc1, Degs1, Nup133, Mrpl21, Ighmbp2, Cdc37, Casc3, Tysnd1, Tia1, Rcc1l, Ramac, Ralgapb, Rad51, Hsf1, Cbll1, Bop1, Vps37a, Serinc1, Fmc1, Dnajc11, Cops8, Cnot7, Ppp6c,
Mturn, Jagn1, Cux2, Bms1, Ddx39a, Cntrl, Yars1, S100pbp, Rbsn, Prr3, Gnl1, Cdc16, Ube3c, Sfswap, Rufy1, Rbm22, Pafah1b1, Nus1, Nelfa, E2f7, Atad3a, Ap4e1, Usp5, Rsl24d1, Lrba,
Dpp8, Cdca3, Ccdc171, Rab6a, Epc1, Nipa2, Mrpl40, Hira, Fam53a, Agfg1, Tyw5, Rbfox2, Maip1, Fyco1, Fbxo9, Zfp24, Twf1, Pik3r3, Prkcz, Phf10, Mapk14, Csgalnact2, Vps4a, Ttc9c, Synj1,
Pbx3, Nck1, Med17, Hnrnpul2, Rnf113a2, Rfk, Ppp2cb, Nvl, Gbe1, Srp9, Smn1, Mettl25, Lyrm4, Fars2, Ccdc59, Arhgef7, Lsm6, Gnpat, Cand1, Fsaf1, Tbcd, Ice1, Fem1a, Dtwd2, Aspm,
Vapa, Pan3, Pak1ip1, Ccsap, C1galt1, Zdhhc2, Tamm41, Snrpe, Nfx1, Mtx2, Fbxo33, Zfand3, Fgfr1, Tbc1d14, Sf3b1, Ppig, Fbxl14, Ephb6, Commd2, Snx16, Rbl2, Ankrd40, Pstk, Ostf1, Nmrk1,
Eif3m, Tmem38b, Tbcb, Polr2i, Ociad1, Kif15, Kbtbd8, Copb1, 1110059G10Rik, Epc2, Chn2, Zfp637, Pdss1, Minpp1, Crk, Top3a, Smcr8, Mtpn, Lypla1, Eif3e, Zfp706, Sac3d1, Faf1, Ogdh, Kbtbd3,
Igfbp7, Cnpy3, Cdca7, Aasdhppt, Pold3, Pick1, Hmbs, Dbnl, Churc1, Wdr48, Rictor, Fdx1, Dazap2, Zfp68, Uros, Txndc9, Tfpt, Rtel1, Prpf31, Htatsf1, Eif5b, Bccip, Zfp869, Ssu72, Kdelr2,
Frmd6, Adam10, Phf14, Pdf, Mtg1, Ctbp1, Brca2, Supt5, Pwp1, Nudt1, Commd10, Bola1, Alg8, Abhd17c, Zfp777, Trap1, Rps6ka5, Slc71a2, Med11, Eif2b3, Dync1h1, C9orf72, Adar, Tmem185b, Spg21,
Rmdn3, Nek2, Gfpt1, Cdkn2aip, Slc10a7, Rbmxl1, Pak1, Fam133b, Bnip2, Utp23, Septin11, Wdr91, Unc50, Tubgcp6, Sec61b, Rbm6, Rasal2, Osgin2, Cox7a2l, Coa5, Alg2, Psmg4, Pcmt1, Elmod2, Celf1,
Zfp654, Tusc3, Ssh2, Sdad1, Myo5c, Mapkap1, Dip2b, Ddx21, Cggbp1, Atg101, Rmnd5a, Polg, Pla2g12a, Phlpp2, Hars2, Hars1, Clasp2, Tlk2, Rdh13, Nek1, Zbed4, Wdr77, Wdr62, Spcs1, Snrpd3,
Gucd1, Glt8d1, Atp5pb, Tarbp1, Raver1, Oxnad1, Nubpl, Dph3, Cecr2, Bmpr1a, Tor1aip2, Tor1aip1, Ip6k1, Grk5, BC004004, Tars3, Ddx46, Tmed10, St3gal5, Srpra, Mkln1, Map3k1, Foxred1, Bloc1s5, Usp15,
Rce1, Nfatc3, Kansl3, Fastkd1, Eif3a, Apbb1, Amfr, Zc3h6, Zbtb11, Rnf138, Klhl23, Ippk, Fus, Actr5, 1810030O07Rik, Zcchc8, Zbtb17, Trmt10a, Tbc1d2, Prr5, Noxo1, Mttp, Gfer, Ezh2, Cutc,
Cox15, Tmem237, Timeless, Spcs3, Phactr4, Myo5a, Mettl8, Dcaf17, Coq5, Atp2b1, Smarca5, Slc35g1, Nup54, Htra3, Bbs5, Atg4c, Amacr, Srsf6, Srp19, Slc25a46, Seh1l, Sart3, Ndufc1, Ndufa5, Micu3
